Organism: Sus scrofa
Source: Gene Ontology annotations
Aspect: molecular function
Evidence codes: IEA electronic annotation; ISS sequence or structural similarity

Genes annotated directly (1):
- GATM: enables, IEA; ISS

GO term: amidinotransferase activity
Catalysis of the reversible transfer of an amidino group to an acceptor.
Identifier: GO:0015067
Synonyms: transamidinase activity
Parent terms: is a transferase activity, transferring one-carbon groups
Child terms with annotated genes: glycine amidinotransferase activity (1)
